Primary bile acid biosynthesis
Homo sapiens, miEAA, miRPathDB KEGG mature

microRNAs (2):
- hsa-miR-662
- hsa-miR-7160-3p
